Organism: Caenorhabditis elegans
Source: Gene Ontology annotations
Aspect: molecular function
Evidence codes: IBA biological aspect of ancestor

Genes annotated directly (3):
- snap-1: enables, IBA
- Y59A8B.25 (DUF727 domain-containing protein): enables, IBA
- Y59A8B.8: enables, IBA

GO term: soluble NSF attachment protein activity
Binding to both N-ethylmaleimide-sensitive fusion protein (NSF) and a cis-SNARE complex (i.e. a SNARE complex in which all proteins are associated with the same membrane) and increasing the ATPase activity of NSF, thereby allowing ATP hydrolysis by NSF to disassemble the cis-SNARE complex.
Identifier: GO:0005483
Synonyms: SNAP
Parent terms: is a protein-macromolecule adaptor activity
